# SMCR7L

Organism: Homo sapiens
Source: miEAA, NPInter mature

microRNAs (2):
- hsa-miR-21-3p
- hsa-miR-590-3p
